Organism: Homo sapiens
Source: ChEA3 tissue library, ovary
Content: genes co-expressed with the factor in samples of this tissue

Co-expressed genes (300):
TMEM184B, GPC1, NLGN2, PRR14, FOXK2, CYB5R3, PCBP1, TFE3, MTA1, PACS1, FKBP10, DOT1L, RAB11FIP3, TOM1L2, FASN, CSNK1D, DVL2, SLC75A1, SRRM2, ATG4B, RP11-274B21.3, PNKP, FAAP100, GAS2L1, MLLT1,
PLPP7, BAG6, STK25, HNRNPM, SNRNP70, FDXR, HIRA, AC093838.4, MSTO2P, SUN2, PNPLA2, NACAD, CTDNEP1, TMEM259, ERCC2, DAZAP1, TMEM94, DAPK3, GYS1, PTBP1, DUS1L, TAF1C, MRTFA, BCL9L, FUS,
NPRL3, TTLL12, RTL6, THAP4, ZNF598, GSK3A, FHIP1B, UBE2FP1, ST3GAL4, DMWD, LONP1, POLR3H, SELENON, DGCR2, RAB40C, RABL6, GNA12, VAT1, SLC4A2, TOX2, ECE1, PRRC2B, NAT9, REXO1, PTOV1,
UBALD1, ELK1, LAMB2, CSNK1G2, ZC3H18, MARVELD1, DNAJB2, VPS9D1, NADK, ZSWIM9, WASF1, OTUD5, NCLN, SETD1A, PHRF1, WIZ, RNF126, NSMF, HNRNPA0, ZC3H3, AKT1S1, AP3D1, PACSIN2, CSDC2, MUS81,
MED25, SYVN1, TAB1, ARHGDIA, EWSR1, WDR1, SREBF1, XPO6, GIT1, NUDT16, PRRC2A, PER1, ENTPD6, KHSRP, PORCN, AC068134.10, ILF3, RP11-155G14.5, FOXL2, RING1, DVL3, VAMP2, MBD6, NT5C1A, C17orf100,
ITPKA, PPRC1, PRR12, NPTX2, CLUH, TCAF1, FBRS, CHERP, DCAF12L2, C3orf36, CITED1, SGTA, ABL1, BIN1, PKD1P6, MXRA7, SFRP5, MAP7D1, RFNG, DELE1, RNF187, JAM3, TP53I13, SLCO2A1, RP11-274B21.4,
HPCAL4, ARFGAP1, MED24, PTPN23, SLC38A12, CHPF, AL589743.1, EHD2, GPR137, POLD2, POLD1, CIZ1, RNF40, ABCC1, CLCN6, SLC4A3, DDX39B, FOSB, MYPOP, SLC41A1, DHX33, NFKBIL1, SH3GL1, ZNF275, FRMD8,
TMEM214, ATP13A1, ACADVL, SRCAP, CD276, PNMT, FDX1, MAPKAPK2, NAXD, C1QTNF1, FKBP5, INPPL1, SRRT, ARF3, ULK1, CCAR2, GNA11, BAHD1, WBP2, RBM14, UBA1, PTGS2, PLEKHM2, MCL1, SRPX,
RSAD1, PTGES, MIGA2, KLHL4, SNAPC2, WI2-1896O14.1, ASCC2, JUN, ZNF358, SOX12, GPR153, CERS1, FNDC4, AMOTL1, RP11-364B14.3, UGP2, ADAMTS7, WDR18, GTPBP6, SEC16A, GJA1, POM121, CEP131, DENND4B, MLST8,
HSPG2, SPOCD1, RAB11FIP5, ZNF768, ZBED3, RAB11B, PRAF2, TICAM1, SIX5, TBC1D9B, ZYX, PLP1, DGKD, KDM5C, TMEM129, FHOD3, MAP1LC3B, KPTN, ATP6V0C, CDRT15, DUSP5P1, MAZ, SLC6A6, SMARCA4, CDK11B,
ZFAND3, SV2A, FHOD1, NDOR1, GPSM1, TMEM200A, RECQL4, TRMT2A, USP22, TMEM115, DCAF8L2, ATP1A1, MID1IP1, DGKQ, TMEM161A, NECTIN2, SLC38A10, CCDC184, ZNF668, QRICH1, TET3, SF3A2, NR5A2, SEPTIN6, DHCR24,
PIGQ, DPYSL3, NELFB, KLC2, CD99, HSD17B1, NCOR2, FAM168B, TMEM229A, ZBED4, FXR2, ZNF689, LRRC8A, CAPN10, ZNF784, TMEM201, ERF, SSBP3, AREG, TAB3, MAP2K2, ZFAND5, MVD, TNFSF11, PREP

Transcription factor: SRF (serum response factor)
